Organism: Homo sapiens
Source: ChEA3 tissue library, liver
Content: genes co-expressed with the factor in samples of this tissue

Co-expressed genes (300):
FAM8A1, FHIP2A, ZNF24, LARP4, ZNF770, PPP4R3B, APOL6, MAP3K2, ITCH, ARHGAP12, CLPX, TOMM70, RALGPS2, DCUN1D4, LMBRD2, PI4K2B, HSD17B4, SLC30A1, ELOVL2, MYO1B, TBCEL, STAM2, PARP9, PPP3R1, BLTP3B,
BPNT2, F13B, AQP9, YTHDC2, WASHC4, LYSMD3, CMTR2, UGP2, ENPEP, LEPR, DTX3L, NR1D2, NNT, GPBP1L1, AADAC, NADK2, FNDC3A, HSDL2, TMEM170B, AFM, UHMK1, IPO8, MBL2, GABPA, PJA2,
IFIT5, RANBP6, CTSO, KLF12, LIN7A, A1CF, IPMK, HNMT, SMAD4, KPNA1, SLC2A2, WWP1, SCYL2, LPIN2, SMIM13, OTC, KCTD3, FOXN2, SLCO1B1, LGALS8, MOSMO, EFR3A, CFH, MTND4P20, BMI1,
PPP1R3B, TRAPPC8, USP38, GBP1, ZCCHC2, MPDZ, SOCS6, FMR1, SCML1, IKZF5, PARP14, BBS10, HCFC2, GTF2A1, NIPAL1, AHR, MAPK8, SETD7, ATP13A3, GC, QKI, SULT2A1, ERI2, HOOK1, MMUT,
ABCC2, TRMT1L, CCNT2, MON2, CREBL2, USP47, ELK4, SLC38A4, ACADM, ENTPD5, FMO5, SLC25A46, OXR1, RBM27, PUS10, AFTPH, NR3C1, VWA8, FBXL4, UBR2, MBTPS2, MASP1, IBTK, BIRC2, IQGAP2,
VPS36, SEC24B, ZHX1, LRRC40, ECM2, ALDH1A1, MBTD1, NCOA2, UBR3, HMG20A, ZMYND11, EHHADH, CPEB4, SCAF11, OTUD4, PTAR1, TRPM7, PPM1A, ATL2, TLR3, AK3, RP11-835E18.4, CEP120, SELENOI, FCHO2,
SNX1, PPTC7, ZBTB44, TMX4, CP, KAT2B, SLC25A13, KLHL15, WDR48, TRUB1, PUM2, CEPT1, FBXO3, ABCD3, SLC22A10, UBP1, PAH, SUCLG2, ZNF510, NBR1, C9orf72, LANCL1, DOP1A, CLDN12, PANK3,
ETNK1, VCPIP1, LAMP2, CTC-493P15.2, LIN7C, EIF2AK2, MTMR10, SEPSECS, PCMTD2, MTTP, GCFC2, TAPT1, CBR4, MARCHF1, GATM, DLD, MBLAC2, CREBRF, DDX60, RBBP9, HGF, MIA3, ALDH5A1, TMT1A, PLSCR4,
FMO4, TMED5, RAD23B, SLC7A2, SLC35D1, ITGA1, F5, NDUFS1, PRKAA1, GEN1, EPM2AIP1, ARHGEF12, UFL1, USP12, KRIT1, DUSP16, KNG1, NUGGC, ZBTB41, ADH6, PBLD, TLCD4, AGMO, CMPK1, C2CD5,
ZNF654, FGL2, BCL2L13, PIK3R1, ERBIN, FMO3, EDNRB, DENND1B, ERLIN1, GYS2, CFB, CTR9, NHLRC3, BACH1, TAB3, MKLN1, ACBD5, ACOX1, CYP2C9, HLF, HNF4G, SLAIN2, RNFT1, IFI44, ITIH2,
NAA30, SLC17A4, CARNMT1, DENND11, GCLC, DPYD, SIRT1, ABCB4, CUL1, RFFL, FRRS1, SLC30A10, PEX13, CGNL1, PITPNB, MBNL2, ANGPTL3, XRN1, FAN1, SLC41A2, SECISBP2L, NR5A2, CYP4V2, ZFP91, ZBTB18,
ZDHHC17, RP4-608O15.3, CNOT6L, CEP57, SPG11, HBP1, MICU3, F9, ABCB11, RAP2C, CSNK1G3, DBT, ADH1B, IFIH1, ZKSCAN8, RUNDC3B, GHR, SERINC5, PROX1, ICE2, TRIM22, CCDC39, TAB2, ANKH, TSTD2

Transcription factor: ZBTB33 (zinc finger and BTB domain containing 33)
